Organism: Arabidopsis thaliana
Source: miEAA, miRBase Seed family mature

microRNAs (1):
ath-miR824-3p

microRNA set: CUUCUCA
